Organism: Saccharomyces cerevisiae S288C
Source: Gene Ontology annotations
Aspect: biological process
Evidence codes: IMP mutant phenotype

Genes annotated directly (1):
- YPK1 (serine/threonine protein kinase YPK1): involved in, IMP PMID:27671892

GO term: cellular response to acetate
Any process that results in a change in state or activity of a cell (in terms of movement, secretion, enzyme production, gene expression, etc.) as a result of an acetate stimulus.
Identifier: GO:0071311
Parent terms: is a response to acetate; is a cellular response to oxygen-containing compound
